Organism: Canis lupus familiaris
Source: Gene Ontology annotations
Aspect: biological process
Evidence codes: IEA electronic annotation

Genes annotated directly: involved in, IEA (4):
- KAT7 (lysine acetyltransferase 7)
- MAP2K6 (mitogen-activated protein kinase kinase 6)
- MAP3K20 (mitogen-activated protein kinase kinase kinase 20)
- USP25 (ubiquitin specific peptidase 25)

Further genes annotated to more specific terms (6):
- MAP2K7 (mitogen-activated protein kinase kinase 7)
- MAP3K13 (mitogen-activated protein kinase kinase kinase 13)
- MAP3K5 (mitogen-activated protein kinase kinase kinase 5)
- MAPK1 (mitogen-activated protein kinase 1)
- MAPK13 (mitogen-activated protein kinase 13)
- TAOK2 (TAO kinase 2)

GO term: stress-activated protein kinase signaling cascade
The series of molecular signals in which a stress-activated protein kinase (SAPK) cascade relays a signal.
Identifier: GO:0031098
Synonyms: SAPK signaling pathway; SAPK signalling pathway; stress-activated protein kinase signaling pathway; stress-activated protein kinase signalling pathway
Parent terms: is a cellular response to stress; is a intracellular signal transduction
Child terms with annotated genes: stress-activated MAPK cascade (8)
